Gene set: Regulation of Type I Interferon Production (GO:0032479)
Species: Homo sapiens
Database: Enrichr library GO Biological Process 2026
Set type: genes annotated to a Gene Ontology biological process
Resource: http://www.geneontology.org/

Genes (75):
TRIM28, MAVS, TYROBP, TBK1, BANF1, TASOR2, ILRUN, TIRAP, LTA, CUL3, IRF2, IRF3, GSK3B, MYD88, TRIM21, XAF1, RNF26, GAPDH, IRF8, TRIM27, UFD1, PPHLN1, ZCCHC3, TICAM2, PTPN11,
QKI, IRGM, PBLD, TANK, IRF1, PTPN22, TRIM15, TRAF3, RNF216, DHX33, ITCH, KPNA2, GPATCH3, G3BP1, IKBKE, STING1, MPHOSPH8, XIAP, DDX3X, CLEC12A, IRF5, IRF7, RAB2B, KLHL22, CTPS1,
CGAS, TRAF3IP3, IRAK1, SIGLEC1, GBP7, UAP1, ACOD1, LTBR, CYLD, DTX4, IFT54, OTUD5, TRIM56, TICAM1, RNF125, PQBP1, DHX58, GARIN5A, DDX56, NPLOC4, KAT8, POLA1, LTB, USP22, RBX1
